Organism: Homo sapiens
Source: Rat Genome Database disease ontology annotations
Evidence codes: EXP inferred from experiment; IAGP association of genotype and phenotype; ISO sequence orthology; ISS sequence or structural similarity

Genes annotated directly (10):
- ACVR2B (activin A receptor type 2B): EXP from CTD PMID:9916847; ISS from MouseDO
- CFC1B (cryptic, EGF-CFC family member 1B): IAGP PMID:11062482; IAGP PMID:25423076; ISO PMID:10574770; 1 more
- CRIPTO (cripto, EGF-CFC family member): EXP from CTD PMID:11062482
- DNAAF1 (dynein axonemal assembly factor 1): IAGP from ClinVar PMID:16199547
- DNAH5 (dynein axonemal heavy chain 5): IAGP from ClinVar PMID:11788826; ISS from MouseDO
- GDF1 (growth differentiation factor 1): EXP from CTD
- LEFTY2 (left-right determination factor 2): EXP from CTD PMID:10053005
- LURAP1L (leucine rich adaptor protein 1 like): IAGP from ClinVar PMID:32641753
- MMP21 (matrix metallopeptidase 21): EXP from CTD PMID:26437028; IAGP from ClinVar PMID:24033266; ISS from MouseDO
- NODAL (nodal growth differentiation factor): IAGP from ClinVar PMID:19064609

Genes annotated directly: ISS from MouseDO (25):
- ANKS6 (ankyrin repeat and sterile alpha motif domain containing 6)
- AP1B1 (adaptor related protein complex 1 subunit beta 1)
- BICC1 (BicC family RNA binding protein 1)
- CC2D2A (coiled-coil and C2 domain containing 2A)
- CCDC39 (coiled-coil domain 39 molecular ruler complex subunit)
- CEP290 (centrosomal protein 290)
- CIROZ (ciliated left-right organizer protein containing ZP-N domains)
- CPLANE2 (ciliogenesis and planar polarity effector complex subunit 2)
- DAW1 (dynein assembly factor with WD repeats 1)
- DEMA1 (DPM1 ER membrane anchor 1)
- DNAAF3 (dynein axonemal assembly factor 3)
- DNAH11 (dynein axonemal heavy chain 11)
- DNAI1 (dynein axonemal intermediate chain 1)
- DRC1 (dynein regulatory complex subunit 1)
- FOXH1 (forkhead box H1)
- IFT74 (intraflagellar transport 74)
- MEGF8 (multiple EGF like domains 8)
- ODAD2 (outer dynein arm docking complex subunit 2)
- PCSK5 (proprotein convertase subtilisin/kexin type 5)
- PSME4 (proteasome activator subunit 4)
- RFX3 (regulatory factor X3)
- SLIT2 (slit guidance ligand 2)
- TBC1D32 (TBC1 domain family member 32)
- TMEM67 (transmembrane protein 67)
- ZIC3 (Zic family zinc finger 3)

Further genes annotated to more specific terms (21):
CFAP45, CFAP52, CFAP53, CFAP61, CFC1, CIROP, CRELD1, DAND5, DNAH2, DNAH7, FLNA, MNS1, NME7, NPHP3, PIEZO2, PKD1L1, RAB23, RNF128, SMC6, TAOK1, USP11

Disease: visceral heterotaxy
A physical disorder characterized by the abnormal distribution of the major visceral organs within the chest and abdomen.
Identifier: DOID:0050545
Synonyms: asplenia syndrome; asplenia syndromes; asplenia with cardiovascular anomalies; bilateral right-sidedness sequence; heterotaxia; heterotaxia syndrome
Parent terms: is a physical disorder; is a congenital heart disease; is a syndrome; is a splenic disease; is a Multiple Abnormalities
Child terms with annotated genes: visceral heterotaxy 1 (1); visceral heterotaxy 2 (1); visceral heterotaxy 4 (2); right atrial isomerism (4); visceral heterotaxy 5 (18); Visceroatrial Heterotaxy, Autosomal Recessive (9); Partial Atrioventricular Septal Defect, with Heterotaxy Syndrome (1); Left-Right Axis Malformations (2); Laterality Defects, Autosomal Dominant (5)
